chlorosome
Homo sapiens, Harmonizome dataset COMPARTMENTS Text-mining Protein Localization Evidence Scores

A large enclosure of aggregated pigment, typically bacteriochlorophyll c (BChl c), that acts as a light-harvesting antenna structure and is characteristic of green photosynthetic bacteria (e.g. Chlorobiaceae). The BChl aggregates are organized into lamellar elements by pigment-pigment rather than pigment-protein interactions. Chlorosomes also contain BChl a, carotenoids, quinones, lipids, and proteins, and are attached to the cytoplasmic membrane via a BChl a-containing protein baseplate. (Gene Ontology, GO_0046858)

Set type: cellular component
Association: protein-cellular component associations from automated text-mining of biomedical literature
Measurement: association by text-mining

Genes (22):
PSCA, CFL1, PLOD1, ARPP21, FDX1, MGAM, PGRMC2, CLEC3A, CLEC2B, CLEC10A, FES, GREM2, MON1A, USP9X, FDXR, SLC6A7, NME1-NME2, CSH1, CSH2, RNASE3, NME2, PDGFB
